Organism: Macaca mulatta
Source: Gene Ontology annotations
Aspect: molecular function
Evidence codes: IEA electronic annotation

Genes annotated directly (2):
- GLRA2 (glycine receptor alpha 2): enables, IEA
- GLRA3 (glycine receptor alpha 3): enables, IEA

GO term: glycine-gated chloride ion channel activity
Enables the transmembrane transfer of a chloride ion by a channel that opens when glycine has been bound by the channel complex or one of its constituent parts.
Identifier: GO:0022852
Parent terms: is a chloride channel activity; is a transmitter-gated monoatomic ion channel activity; is a ligand-gated monoatomic anion channel activity
